# erythrokeratodermia variabilis et progressiva 5

Organism: Danio rerio
Source: Alliance of Genome Resources disease annotations
Evidence codes: IEA electronic annotation

An erythrokeratodermia variabilis that has material basis in homozygous mutation in the KRT83 gene on chromosome 12q13.

Associated genes (1):
- zgc:136930 (zgc:136930): implicated via orthology, IEA based on KRT83 (Hsa)

Identifier: DOID:0080251
Synonyms: EKVP5
Parent terms: is a erythrokeratodermia variabilis; is a autosomal recessive disease
